GO term: negative regulation of activation of membrane attack complex
Species: Mus musculus
Database: Gene Ontology annotations
Description: Any process that stops, prevents, or reduces the frequency, rate or extent of the activation of the membrane attack complex components of the complement cascade.
Identifier: GO:0001971
Synonyms: down regulation of activation of membrane attack complex; down-regulation of activation of membrane attack complex; downregulation of activation of membrane attack complex; negative regulation of activation of MAC; negative regulation of MAC assembly; negative regulation of MAC formation
Parent terms: is a regulation of activation of membrane attack complex; is a negative regulation of complement activation
Regulates: negatively regulates activation of membrane attack complex
Aspect: biological process
Evidence codes: IBA biological aspect of ancestor; IDA direct assay; IEA electronic annotation; IMP mutant phenotype; ISO sequence orthology; ISS sequence or structural similarity

Genes annotated directly (3):
- Cd59a (CD59a antigen): acts upstream of or within, IDA PMID:11471050 | involved in, IMP PMID:17237428; IBA; ISO; IEA
- Cd59b (CD59b antigen): acts upstream of or within, IDA PMID:10946279; IDA PMID:11471050 | involved in, IBA; ISO; IEA
- Clu (clusterin): involved in, ISS; IEA; ISO
